Set: TG(20:0/20:4(8Z,11Z,14Z,17Z)/20:4(8Z,11Z,14Z,17Z))
Species: Homo sapiens
Database: Harmonizome dataset HMDB Metabolites of Enzymes
Link: http://www.hmdb.ca/metabolites/HMDB46148
Set type: metabolite
Association: protein-metabolite associations by manual literature curation
Measurement: association by literature curation

Genes (34):
APOA4, PNLIPRP2, CPT2, MOGAT2, CETP, APOE, PNPLA4, PLB1, PNLIP, CD36, P4HB, APOA5, MOGAT1, LPL, SLC27A1, APOC3, MTTP, MOGAT3, APOA1, LIPE, LIPF, LIPC, CES1, CPT1A, CEL,
PNLIPRP1, APOB, MGLL, DGAT2, PNPLA3, LIPG, DGAT1, LIPA, CPT1B
